# MP:0011104 embryonic lethality before implantation, incomplete penetrance

Organism: Mus musculus
Source: Enrichr library MGI Mammalian Phenotype 2017
Set type: genes associated with a phenotype

Genes (20):
Alpi, Cdc20, Ddah1, Glul, Gnl3, Impdh2, Kif11, Kif22, Lifr, Lrp6, Matr3, Mcl1, Mcm10, Pik3cb, Pikfyve, S100a8, Tada3, Tpt1, Uba3, Wee1
